Organism: Caenorhabditis elegans
Source: Alliance of Genome Resources disease annotations
Evidence codes: IEA electronic annotation

Associated genes (3):
- catp-5 (Cation-transporting ATPase;Cation-transporting ATPase catp-5): implicated via orthology, IEA based on YPK9 (Sce)
- catp-6 (Cation-transporting ATPase 13A3;Cation-transporting P-type ATPase N-terminal domain-containing protein;putative cation-transporting ATPase catp-6): implicated via orthology, IEA based on YPK9 (Sce)
- catp-7 (Cation-transporting ATPase): implicated via orthology, IEA based on YPK9 (Sce)

Disease: juvenile-onset Parkinson's disease
An early-onset Parkinson's disease that is characterized by onset of motor symptoms prior to 21 years of age.
Identifier: DOID:0060893
Synonyms: juvenile-onset Parkinson disease
Parent terms: is a early-onset Parkinson's disease
